# Pten Hamartoma Tumor Syndrome

Organism: Homo sapiens
Source: Harmonizome dataset DisGeNET Gene-Disease Associations
Set type: disease
Association: gene-disease associations curated from genetic association studies
Measurement: genetic association by data aggregation from genome-wide association and other genetic association studies

mutation and the involvement of derivatives of all 3 germ cell layers, manifesting with hamartomas, overgrowth and neoplasia. Currently, subsets carrying clinical diagnoses of Cowden syndrome, Bannayan-Riley-Ruvalcaba syndrome, Proteus and Proteus-like syndromes and SOLAMEN syndrome (see these terms) belong to PHTS. (Orphanet Rare Disease Ontology, Orphanet_306498)

Genes (17):
- LYPD1 (LY6/PLAUR domain containing 1)
- TNF (tumor necrosis factor)
- PIK3CG (phosphatidylinositol-4,5-bisphosphate 3-kinase catalytic subunit gamma)
- EGFR (epidermal growth factor receptor)
- AKT1 (AKT serine/threonine kinase 1)
- TSC2 (TSC complex subunit 2)
- PIK3CA (phosphatidylinositol-4,5-bisphosphate 3-kinase catalytic subunit alpha)
- FOXP3 (forkhead box P3)
- NF2 (NF2, moesin-ezrin-radixin like (MERLIN) tumor suppressor)
- PTEN (phosphatase and tensin homolog)
- MTOR (mechanistic target of rapamycin kinase)
- FGFR2 (fibroblast growth factor receptor 2)
- PIK3CD (phosphatidylinositol-4,5-bisphosphate 3-kinase catalytic subunit delta)
- BMPR1A (bone morphogenetic protein receptor type 1A)
- CTNNB1 (catenin beta 1)
- PRKAR1A (protein kinase cAMP-dependent type I regulatory subunit alpha)
- PIK3CB (phosphatidylinositol-4,5-bisphosphate 3-kinase catalytic subunit beta)

Link: https://www.disgenet.org/browser/0/1/0/C1959582
